Organism: Homo sapiens
Source: Gene Ontology annotations
Aspect: biological process
Evidence codes: IBA biological aspect of ancestor; IEA electronic annotation; ISS sequence or structural similarity

Genes annotated directly (4):
- LDB1 (LIM domain binding 1): involved in, ISS; IEA
- NUP133 (nucleoporin 133): involved in, IBA
- NUP155 (nucleoporin 155): involved in, IBA
- RAE1 (ribonucleic acid export 1): involved in, IBA

Further genes annotated to more specific terms (4):
NUP107, NUP160, NUP98, PCID2

GO term: transcription-dependent tethering of RNA polymerase II gene DNA at nuclear periphery
The chromosome organization process in which the DNA sequence containing a gene transcribed by RNA polymerase II is maintained in a specific location at the nuclear periphery. In S. cerevisiae, this process involves cis-acting DNA sequences such as the TATA box and upstream activating sequence (UAS) elements, trans-acting transcriptional activators, and also the 3'-UTR of the transcript.
Identifier: GO:0000972
Parent terms: is a chromosome organization
Child terms with annotated genes: post-transcriptional tethering of RNA polymerase II gene DNA at nuclear periphery (4)
